# Dyskinesia

Organism: Homo sapiens
Source: Human Phenotype Ontology gene annotations

A movement disorder which consists of effects including diminished voluntary movements and the presence of involuntary movements.

Genes with this phenotype in their diseases (200):
- EIF4G1: Hereditary late-onset Parkinson disease (ORPHA:411602, occasional)
- GRIN2B: intellectual developmental disorder, autosomal dominant 6, with or without seizures (OMIM:613970); developmental and epileptic encephalopathy, 27 (OMIM:616139)
- UNC80: hypotonia, infantile, with psychomotor retardation and characteristic facies 2 (OMIM:616801, occasional)
- SLC32A1: Early infantile developmental and epileptic encephalopathy (ORPHA:1934, occasional)
- MECR: MEPAN syndrome (ORPHA:508093, frequent); dystonia, childhood-onset, with optic atrophy and basal ganglia abnormalities (OMIM:617282, 2/7)
- GABRB3: developmental and epileptic encephalopathy, 43 (OMIM:617113)
- BMPR1A: Familial colorectal cancer Type X (ORPHA:440437, occasional)
- IREB2: neurodegeneration, early-onset, with choreoathetoid movements and microcytic anemia (OMIM:618451, 1/1)
- DEAF1: intellectual disability-epilepsy-extrapyramidal syndrome (OMIM:617171, 3/3)
- DEPDC5: Non-specific early-onset epileptic encephalopathy (ORPHA:442835, occasional)
- HCN1: Non-specific early-onset epileptic encephalopathy (ORPHA:442835, occasional)
- MT-ND1: Mitochondrial DNA-associated Leigh syndrome (ORPHA:255210, frequent)
- MRM2: mitochondrial DNA depletion syndrome 17 (OMIM:618567, 1/1)
- CNKSR2 (connector enhancer of kinase suppressor of Ras 2): Non-specific early-onset epileptic encephalopathy (ORPHA:442835, occasional)
- POLR3K: leukodystrophy, hypomyelinating, 21 (OMIM:619310, 1/2)
- SCN1B: Early infantile developmental and epileptic encephalopathy (ORPHA:1934, occasional)
- PODXL: Young-onset Parkinson disease (ORPHA:2828, frequent)
- UFSP2: Non-specific early-onset epileptic encephalopathy (ORPHA:442835, occasional)
- SLC25A22 (solute carrier family 25 member 22): Early infantile developmental and epileptic encephalopathy (ORPHA:1934, occasional)
- IARS2: Leigh syndrome (ORPHA:506, very rare)
- PIK3CD: Roifman-Chitayat Syndrome (OMIM:613328)
- STXBP1: STXBP1-related developmental and epileptic encephalopathy (ORPHA:599373, very rare)
- AGA: Aspartylglucosaminuria (ORPHA:93, very frequent)
- CUX2: developmental and epileptic encephalopathy, 67 (OMIM:618141, 1/9)
- CACNA1A: Non-specific early-onset epileptic encephalopathy (ORPHA:442835, occasional)
- PGAP1: intellectual disability, autosomal recessive 42 (OMIM:615802, 1/1)
- RRP12: Bilateral striopallidodentate calcinosis (ORPHA:1980, occasional)
- AP3B2: developmental and epileptic encephalopathy, 48 (OMIM:617276, 5/11); Non-specific early-onset epileptic encephalopathy (ORPHA:442835, occasional)
- GBA1: Hereditary late-onset Parkinson disease (ORPHA:411602, occasional)
- SLC6A3: classic dopamine transporter deficiency syndrome (OMIM:613135, 5/11)
- SYNGAP1 (synaptic Ras GTPase activating protein 1): Non-specific early-onset epileptic encephalopathy (ORPHA:442835, occasional)
- ACTL6B: Non-specific early-onset epileptic encephalopathy (ORPHA:442835, occasional)
- MT-ATP6: Mitochondrial DNA-associated Leigh syndrome (ORPHA:255210, frequent)
- GIGYF2 (GRB10 interacting GYF protein 2): Hereditary late-onset Parkinson disease (ORPHA:411602, occasional)
- MT-TL1: Mitochondrial DNA-associated Leigh syndrome (ORPHA:255210, frequent)
- CACNA2D1 (calcium voltage-gated channel auxiliary subunit alpha2delta 1): Non-specific early-onset epileptic encephalopathy (ORPHA:442835, occasional)
- SCN8A: Non-specific early-onset epileptic encephalopathy (ORPHA:442835, occasional)
- KCNA1: Paroxysmal kinesigenic dyskinesia (ORPHA:98809, very frequent); Early infantile developmental and epileptic encephalopathy (ORPHA:1934, occasional)
- KCNH5: Non-specific early-onset epileptic encephalopathy (ORPHA:442835, occasional)
- NTRK2: Non-specific early-onset epileptic encephalopathy (ORPHA:442835, occasional)
- PDE10A: infantile-onset generalized dyskinesia with orofacial involvement (OMIM:616921)
- KRAS: Lynch syndrome (ORPHA:144, occasional)
- XPR1: Bilateral striopallidodentate calcinosis (ORPHA:1980, occasional)
- FZR1: Non-specific early-onset epileptic encephalopathy (ORPHA:442835, occasional)
- SEMA4A: Familial colorectal cancer Type X (ORPHA:440437, occasional)
- MAU2: Cornelia de Lange syndrome 7 (OMIM:621570, 1/1)
- NMNAT1: spondyloepiphyseal dysplasia, sensorineural hearing loss, impaired intellectual development, and leber congenital amaurosis (OMIM:619260, 1/1)
- SNCA: Hereditary late-onset Parkinson disease (ORPHA:411602, occasional); Young-onset Parkinson disease (ORPHA:2828, frequent)
- VPS13C: Young-onset Parkinson disease (ORPHA:2828, frequent)
- DNAJC6: Young-onset Parkinson disease (ORPHA:2828, frequent)
- SIL1: Marinesco-Sjögren syndrome (ORPHA:559, frequent)
- KCNC2: Non-specific early-onset epileptic encephalopathy (ORPHA:442835, occasional)
- TGFBR2: Lynch syndrome (ORPHA:144, occasional)
- AARS1: Non-specific early-onset epileptic encephalopathy (ORPHA:442835, occasional)
- PINK1: Young-onset Parkinson disease (ORPHA:2828, frequent)
- TRIM8 (tripartite motif containing 8): Early infantile developmental and epileptic encephalopathy (ORPHA:1934, occasional)
- CELF2 (CUGBP Elav-like family member 2): Non-specific early-onset epileptic encephalopathy (ORPHA:442835, occasional)
- DMXL2: Early infantile developmental and epileptic encephalopathy (ORPHA:1934, occasional)
- MT-ND2 (mitochondrially encoded NADH dehydrogenase 2): Mitochondrial DNA-associated Leigh syndrome (ORPHA:255210, frequent)
- SLC25A10 (solute carrier family 25 member 10): mitochondrial DNA depletion syndrome 19 (OMIM:618972, 1/1)
- YIF1B: Kaya-Barakat-Masson syndrome (OMIM:619125, 5/5)
- NAA60: Bilateral striopallidodentate calcinosis (ORPHA:1980, occasional)
- ITPR1: spinocerebellar ataxia type 15/16 (OMIM:606658, 1/1)
- PARS2: Non-specific early-onset epileptic encephalopathy (ORPHA:442835, occasional)
- PNKD: Paroxysmal non-kinesigenic dyskinesia (ORPHA:98810, occasional)
- PDGFRB: Bilateral striopallidodentate calcinosis (ORPHA:1980, occasional)
- PACS2: Non-specific early-onset epileptic encephalopathy (ORPHA:442835, occasional)
- KCNA2: Non-specific early-onset epileptic encephalopathy (ORPHA:442835, occasional)
- SLC16A2: Allan-Herndon-Dudley syndrome (ORPHA:59, very rare)
- SLC1A2: Non-specific early-onset epileptic encephalopathy (ORPHA:442835, occasional)
- DAND5: visceral heterotaxy 13 (OMIM:621079, 1/1)
- SLC30A9: psychomotor regression-oculomotor apraxia-movement disorder-nephropathy syndrome (OMIM:617595, 6/6)
- RAB32: Parkinson disease 26, autosomal dominant, susceptibility to (OMIM:620923, 14/21)
- SYT1: infantile hypotonia-oculomotor anomalies-hyperkinetic movements-developmental delay syndrome (OMIM:618218)
- GNAO1: neurodevelopmental disorder with involuntary movements (OMIM:617493); Early infantile developmental and epileptic encephalopathy (ORPHA:1934, occasional)
- CASK: X-linked intellectual disability, Najm type (ORPHA:163937, occasional); Early infantile developmental and epileptic encephalopathy (ORPHA:1934, occasional)
- DDC: Aromatic L-amino acid decarboxylase deficiency (ORPHA:35708, occasional)
- NDUFS4: mitochondrial complex I deficiency, nuclear type 1 (OMIM:252010)
- MT-ND6: Mitochondrial DNA-associated Leigh syndrome (ORPHA:255210, frequent)
- SLC2A1: childhood onset GLUT1 deficiency syndrome 2 (OMIM:612126, 4/4); dystonia 9 (OMIM:601042); encephalopathy due to GLUT1 deficiency (OMIM:606777, 1/1); 1 more
- FASTKD2: combined oxidative phosphorylation deficiency 44 (OMIM:618855, 2/3)
- TRAK1: Non-specific early-onset epileptic encephalopathy (ORPHA:442835, occasional)
- WIPI2: intellectual developmental disorder with short stature and variable skeletal anomalies (OMIM:618453)
- MLH1 (mutL homolog 1): Lynch syndrome (ORPHA:144, occasional)
- PRKN: Young-onset Parkinson disease (ORPHA:2828, frequent)
- KNSTRN: Roifman-Chitayat Syndrome (OMIM:613328)
- B4GALNT1: Autosomal recessive spastic paraplegia type 26 (ORPHA:101006, occasional); hereditary spastic paraplegia 26 (OMIM:609195, 1/18)
- NECAP1 (NECAP endocytosis associated 1): Non-specific early-onset epileptic encephalopathy (ORPHA:442835, occasional)
- MT-TK: Mitochondrial DNA-associated Leigh syndrome (ORPHA:255210, frequent)
- COX11: mitochondrial complex IV deficiency, nuclear type 23 (OMIM:620275, 1/2)
- NEUROD2: Early infantile developmental and epileptic encephalopathy (ORPHA:1934, occasional)
- WARS2: parkinsonism-dystonia 3, childhood-onset (OMIM:619738, 1/1)
- HECW2: neurodevelopmental disorder with hypotonia, seizures, and absent language (OMIM:617268, 1/1)
- NUS1: Non-specific early-onset epileptic encephalopathy (ORPHA:442835, occasional)
- UNC13A: neurodevelopmental disorder with speech delay, movement abnormalities, and seizures (OMIM:621456, 1/1)
- PMS2: Lynch syndrome (ORPHA:144, occasional)
- GRIN2D (glutamate ionotropic receptor NMDA type subunit 2D): Non-specific early-onset epileptic encephalopathy (ORPHA:442835, occasional)
- NDUFA13: mitochondrial complex I deficiency, nuclear type 28 (OMIM:618249, 1/2)
- SUOX (sulfite oxidase): isolated sulfite oxidase deficiency (OMIM:272300, 1/1)
- SLC20A2: Bilateral striopallidodentate calcinosis (ORPHA:1980, occasional)
- KCNN2 (potassium calcium-activated channel subfamily N member 2): neurodevelopmental disorder with or without variable movement or behavioral abnormalities (OMIM:619725, 2/10)
- NDUFS8: mitochondrial complex I deficiency, nuclear type 2 (OMIM:618222)
- CHEK2: Familial colorectal cancer Type X (ORPHA:440437, occasional)
- SCN2A: Early infantile developmental and epileptic encephalopathy (ORPHA:1934, occasional)
- SIK1: Early infantile developmental and epileptic encephalopathy (ORPHA:1934, occasional)
- PARK7: autosomal recessive early-onset Parkinson disease 7 (OMIM:606324, 1/2); Young-onset Parkinson disease (ORPHA:2828, frequent)
- FGF12: Non-specific early-onset epileptic encephalopathy (ORPHA:442835, occasional)
- LRRK2: Hereditary late-onset Parkinson disease (ORPHA:411602, occasional); Young-onset Parkinson disease (ORPHA:2828, frequent)
- PIGQ: Early infantile developmental and epileptic encephalopathy (ORPHA:1934, occasional)
- UCHL1: Young-onset Parkinson disease (ORPHA:2828, frequent)
- DNAJC13 (DnaJ heat shock protein family (Hsp40) member C13): Hereditary late-onset Parkinson disease (ORPHA:411602, occasional)
- STX16: Pseudohypoparathyroidism type 1B (ORPHA:94089, occasional)
- DHDDS: Non-specific early-onset epileptic encephalopathy (ORPHA:442835, occasional)
- LRPPRC: Congenital lactic acidosis, Saguenay-Lac-Saint-Jean type (ORPHA:70472, occasional)
- GRIN1: neurodevelopmental disorder with or without hyperkinetic movements and seizures, autosomal dominant (OMIM:614254, 2/4); Early infantile developmental and epileptic encephalopathy (ORPHA:1934, occasional); Bilateral generalized polymicrogyria (ORPHA:208447, occasional)
- SQSTM1: neurodegeneration with ataxia, dystonia, and gaze palsy, childhood-onset (OMIM:617145, 4/11)
- CLTC: Non-specific early-onset epileptic encephalopathy (ORPHA:442835, occasional)
- UBA5: Non-specific early-onset epileptic encephalopathy (ORPHA:442835, occasional)
- LGI1: Early infantile developmental and epileptic encephalopathy (ORPHA:1934, occasional)
- ATP1A2: Non-specific early-onset epileptic encephalopathy (ORPHA:442835, occasional)
- SCN3A: Non-specific early-onset epileptic encephalopathy (ORPHA:442835, occasional)
- CMPK2: Bilateral striopallidodentate calcinosis (ORPHA:1980, occasional)
- PURA: PURA-related severe neonatal hypotonia-seizures-encephalopathy syndrome due to a point mutation (ORPHA:438216, occasional)
- PRRT2: Paroxysmal non-kinesigenic dyskinesia (ORPHA:98810, occasional); Paroxysmal kinesigenic dyskinesia (ORPHA:98809, very frequent)
- POLE: Familial colorectal cancer Type X (ORPHA:440437, occasional)
- PLA2G6: autosomal recessive Parkinson disease 14 (OMIM:612953, 2/2)
- CACNA1B: Non-specific early-onset epileptic encephalopathy (ORPHA:442835, occasional)
- BCAS3 (BCAS3 microtubule associated cell migration factor): Hengel-Maroofian-Schols syndrome (OMIM:619641, 1/15)
- CAMK2B: intellectual developmental disorder, autosomal dominant 54 (OMIM:617799, 1/10)
- CACNA1E: Early infantile developmental and epileptic encephalopathy (ORPHA:1934, occasional)
- PPP3CA: Non-specific early-onset epileptic encephalopathy (ORPHA:442835, occasional)
- PRKRA: dystonia 16 (OMIM:612067)
- MSH2: Lynch syndrome (ORPHA:144, occasional)
- SZT2: Non-specific early-onset epileptic encephalopathy (ORPHA:442835, occasional)
- ATP6V1A: Non-specific early-onset epileptic encephalopathy (ORPHA:442835, occasional)
- CHKA: neurodevelopmental disorder with microcephaly, movement abnormalities, and seizures (OMIM:620023, 2/6)
- GABRB2: developmental and epileptic encephalopathy 92 (OMIM:617829); Non-specific early-onset epileptic encephalopathy (ORPHA:442835, occasional)
- SLC38A3: Non-specific early-onset epileptic encephalopathy (ORPHA:442835, occasional)
- RAB39B: early-onset parkinsonism-intellectual disability syndrome (OMIM:311510)
- EEF1A2: Non-specific early-onset epileptic encephalopathy (ORPHA:442835, occasional)
- XK: XK-related neurodegenerative disease (OMIM:300842)
- POLD1: Familial colorectal cancer Type X (ORPHA:440437, occasional)
- ATG7: spinocerebellar ataxia, autosomal recessive 31 (OMIM:619422, 2/11)
- BRCA2: Familial colorectal cancer Type X (ORPHA:440437, occasional)
- FBXO28: Non-specific early-onset epileptic encephalopathy (ORPHA:442835, occasional); developmental and epileptic encephalopathy 100 (OMIM:619777, 1/9)
- MT-ND4: Mitochondrial DNA-associated Leigh syndrome (ORPHA:255210, frequent)
- CDKL5: Early infantile developmental and epileptic encephalopathy (ORPHA:1934, occasional)
- TMEM63B: developmental and epileptic encephalopathy 118 (OMIM:621250, 1/1)
- GABBR2: Non-specific early-onset epileptic encephalopathy (ORPHA:442835, occasional)
- MDH2: developmental and epileptic encephalopathy, 51 (OMIM:617339, 1/3)
- SYNJ1: Young-onset Parkinson disease (ORPHA:2828, frequent); Non-specific early-onset epileptic encephalopathy (ORPHA:442835, occasional)
- GABRG2: Non-specific early-onset epileptic encephalopathy (ORPHA:442835, occasional)
- ATP1A3 (ATPase Na+/K+ transporting subunit alpha 3): Non-specific early-onset epileptic encephalopathy (ORPHA:442835, occasional)
- YWHAG: Non-specific early-onset epileptic encephalopathy (ORPHA:442835, occasional)
- SLC39A14: Dystonia-parkinsonism-hypermanganesemia syndrome (ORPHA:521406, frequent)
- GRM7: Early infantile developmental and epileptic encephalopathy (ORPHA:1934, occasional)
- MT-ND3: Mitochondrial DNA-associated Leigh syndrome (ORPHA:255210, frequent)
- RPS20: Familial colorectal cancer Type X (ORPHA:440437, occasional)
- FTL: neuroferritinopathy (OMIM:606159)
- EPG5: neurodevelopmental disorder with parkinsonism or other movement abnormalities (OMIM:621506, 6/7)
- GNAS: Pseudohypoparathyroidism type 1B (ORPHA:94089, occasional)
- PIGP: Early infantile developmental and epileptic encephalopathy (ORPHA:1934, occasional)
- CDK19 (cyclin dependent kinase 19): Non-specific early-onset epileptic encephalopathy (ORPHA:442835, occasional)
- MT-TW (mitochondrially encoded tRNA tryptophan): Mitochondrial DNA-associated Leigh syndrome (ORPHA:255210, frequent)
- ATXN10: Spinocerebellar ataxia type 10 (ORPHA:98761, frequent)
- DNM1: Non-specific early-onset epileptic encephalopathy (ORPHA:442835, occasional)
- ATP13A2: Kufor-Rakeb syndrome (ORPHA:306674, frequent)
- PDGFB: basal ganglia calcification, idiopathic, 5 (OMIM:615483, 5/31); Bilateral striopallidodentate calcinosis (ORPHA:1980, occasional)
- SLC46A1: hereditary folate malabsorption (OMIM:229050)
- TMEM43: arrhythmogenic right ventricular dysplasia 5 (OMIM:604400)
- SCN1A (sodium voltage-gated channel alpha subunit 1): Non-specific early-onset epileptic encephalopathy (ORPHA:442835, occasional)
- DDX3X: X-linked intellectual disability-hypotonia-movement disorder syndrome (ORPHA:457260, frequent); intellectual disability, X-linked 102 (OMIM:300958, occasional)
- DALRD3: Non-specific early-onset epileptic encephalopathy (ORPHA:442835, occasional)
- ATM: Familial colorectal cancer Type X (ORPHA:440437, occasional)
- FOXG1: FOXG1 disorder (OMIM:613454); Non-specific early-onset epileptic encephalopathy (ORPHA:442835, occasional)
- MT-ND5: Mitochondrial DNA-associated Leigh syndrome (ORPHA:255210, frequent)
- PNPT1: combined oxidative phosphorylation defect type 13 (OMIM:614932, 1/2)
- PNKP: Early infantile developmental and epileptic encephalopathy (ORPHA:1934, occasional)
- KCNJ10: Paroxysmal kinesigenic dyskinesia (ORPHA:98809, very frequent)
- EPCAM: Lynch syndrome (ORPHA:144, occasional)
- ARX: developmental and epileptic encephalopathy, 1 (OMIM:308350); Early infantile developmental and epileptic encephalopathy (ORPHA:1934, occasional)
- KCNB1: Non-specific early-onset epileptic encephalopathy (ORPHA:442835, occasional)
- RHOBTB2: Early infantile developmental and epileptic encephalopathy (ORPHA:1934, occasional)
- CYFIP2: Non-specific early-onset epileptic encephalopathy (ORPHA:442835, occasional)
- PMS1: Lynch syndrome (ORPHA:144, occasional)
- MYORG: Bilateral striopallidodentate calcinosis (ORPHA:1980, occasional)
- MT-TV: Mitochondrial DNA-associated Leigh syndrome (ORPHA:255210, frequent)
- SLC13A5: Non-specific early-onset epileptic encephalopathy (ORPHA:442835, occasional)
- DNAJC19: Dilated cardiomyopathy with ataxia (ORPHA:66634, very rare)
- GABRA2: Non-specific early-onset epileptic encephalopathy (ORPHA:442835, occasional)
- GABRA5: Non-specific early-onset epileptic encephalopathy (ORPHA:442835, occasional)
- ADCY5: dyskinesia with orofacial involvement, autosomal dominant (OMIM:606703, 1/2)
- PIK3CA: Lynch syndrome (ORPHA:144, occasional)
- MUTYH: Familial colorectal cancer Type X (ORPHA:440437, occasional)
- MSH6: Lynch syndrome (ORPHA:144, occasional)
- JAM2 (junctional adhesion molecule 2): Bilateral striopallidodentate calcinosis (ORPHA:1980, occasional)
- MDGA2: Non-specific early-onset epileptic encephalopathy (ORPHA:442835, occasional)
- NPAT: Familial colorectal cancer Type X (ORPHA:440437, occasional)
- VPS35: Parkinson disease 17 (OMIM:614203); Hereditary late-onset Parkinson disease (ORPHA:411602, occasional)
- HTRA2: Young-onset Parkinson disease (ORPHA:2828, frequent)

Genes in whose patients this phenotype was looked for and not seen (3):
- BORCS8 (BLOC-1 related complex subunit 8): neurodegeneration, infantile-onset, with optic atrophy and brain abnormalities (OMIM:620987, 0/3)
- LGI1 : developmental and epileptic encephalopathy 121 (OMIM:621475, 0/5)
- MDGA2 : developmental and epileptic encephalopathy 122 (OMIM:621608, 0/1)

Further genes annotated to more specific terms (22):
ACAT1, ATXN7, C9orf72, CHMP2B, COQ2, CYP27A1, DPYS, EXOSC5, FGF14, GBA2, LSM7, MICU1, MRE11, PANK2, PI4K2A, PLP1, RNU2-2, SLC18A2, SLC35A1, TSEN2, TSEN54, VPS13A

Identifier: HP:0100660
Synonyms: Disorder of involuntary muscle movements; Dyskinesis
Parent terms: is a Abnormality of movement
Child terms with annotated genes: Orofacial dyskinesia (30); Extrapyramidal dyskinesia (7)
